microRNA set: negative regulation of intracellular signal transduction
Species: Homo sapiens
Database: miEAA, miRPathDB GO Biological process mature

microRNAs (76):
- hsa-miR-101-3p
- hsa-miR-106a-5p
- hsa-miR-107
- hsa-miR-124-3p
- hsa-miR-125a-5p
- hsa-miR-126-3p
- hsa-miR-128-3p
- hsa-miR-130a-3p
- hsa-miR-130b-3p
- hsa-miR-133b
- hsa-miR-135a-5p
- hsa-miR-138-5p
- hsa-miR-140-5p
- hsa-miR-145-5p
- hsa-miR-146a-5p
- hsa-miR-148a-3p
- hsa-miR-153-3p
- hsa-miR-15a-5p
- hsa-miR-15b-5p
- hsa-miR-16-5p
- hsa-miR-17-5p
- hsa-miR-182-5p
- hsa-miR-184
- hsa-miR-194-5p
- hsa-miR-195-5p
- hsa-miR-199a-3p
- hsa-miR-199a-5p
- hsa-miR-19a-3p
- hsa-miR-200b-3p
- hsa-miR-200c-3p
- hsa-miR-203a-3p
- hsa-miR-204-5p
- hsa-miR-205-5p
- hsa-miR-206
- hsa-miR-20a-5p
- hsa-miR-21-5p
- hsa-miR-22-3p
- hsa-miR-223-3p
- hsa-miR-27a-3p
- hsa-miR-27b-3p
- hsa-miR-29a-3p
- hsa-miR-29b-3p
- hsa-miR-301a-5p
- hsa-miR-31-5p
- hsa-miR-3148
- hsa-miR-3191-5p
- hsa-miR-3201
- hsa-miR-34a-3p
- hsa-miR-34a-5p
- hsa-miR-34c-5p
- hsa-miR-3659
- hsa-miR-3690
- hsa-miR-424-5p
- hsa-miR-429
- hsa-miR-448
- hsa-miR-451a
- hsa-miR-4678
- hsa-miR-4700-5p
- hsa-miR-4791
- hsa-miR-483-3p
- hsa-miR-494-3p
- hsa-miR-497-5p
- hsa-miR-503-5p
- hsa-miR-505-5p
- hsa-miR-625-3p
- hsa-miR-625-5p
- hsa-miR-630
- hsa-miR-663a
- hsa-miR-6838-5p
- hsa-miR-708-5p
- hsa-miR-744-5p
- hsa-miR-9-5p
- hsa-miR-92a-3p
- hsa-miR-92b-3p
- hsa-miR-93-5p
- hsa-miR-96-5p
